Organism: Mus musculus
Source: Alliance of Genome Resources disease annotations
Evidence codes: IEA electronic annotation

Associated genes (1):
- Kics2 (KICSTOR subunit 2): implicated via orthology, IEA based on KICS2 (Hsa)

Disease: autosomal recessive intellectual developmental disorder 83
An autosomal recessive intellectual developmental disorder characterized by global developmental delay with mildly delayed walking (by a few years), mild to moderate intellectual disability, and poor or absent speech that has material basis in homozygous or compound heterozygous mutation in the KICS2 gene on chromosome 12q14.
Identifier: DOID:0061114
Synonyms: MRT83
Parent terms: is a autosomal recessive intellectual developmental disorder
